protein ufmylation
Macaca mulatta, Gene Ontology annotations

Covalent attachment of the ubiquitin-like protein UFM1 to another protein.

Identifier: GO:0071569
Parent terms: is a protein modification by small protein conjugation
Child terms with annotated genes: protein polyufmylation (5)
Aspect: biological process
Evidence codes: IBA biological aspect of ancestor; IEA electronic annotation

Genes annotated directly (1):
- UBA5 (ubiquitin like modifier activating enzyme 5): involved in, IEA; IBA

Genes annotated directly: involved in, IEA (5):
- CDK5RAP3 (CDK5 regulatory subunit associated protein 3)
- DDRGK1 (DDRGK domain containing 1)
- UFC1 (ubiquitin-fold modifier conjugating enzyme 1)
- UFL1 (UFM1 specific ligase 1)
- UFM1 (ubiquitin fold modifier 1)
